Gene list: PMC3651307 F1
Species: Homo sapiens
Database: Enrichr library PFOCR Pathways 2023
Study: PMC3651307
Set type: genes read from a pathway figure of a published paper
Resource: https://pfocr.wikipathways.org/

Genes (26):
- IKBKE (inhibitor of nuclear factor kappa B kinase subunit epsilon)
- TLR6 (toll like receptor 6)
- TLR2 (toll like receptor 2)
- RELB (RELB proto-oncogene, NF-kB subunit)
- TLR8 (toll like receptor 8)
- MYD88 (MYD88 innate immune signal transduction adaptor)
- TICAM1 (TIR domain containing adaptor molecule 1)
- TBK1 (TANK binding kinase 1)
- NFKB1 (nuclear factor kappa B subunit 1)
- TLR1 (toll like receptor 1)
- TRAF6 (TNF receptor associated factor 6)
- RELA (RELA proto-oncogene, NF-kB subunit)
- TLR7 (toll like receptor 7)
- TLR5 (toll like receptor 5)
- NFKB2 (nuclear factor kappa B subunit 2)
- TRAF3 (TNF receptor associated factor 3)
- IRF7 (interferon regulatory factor 7)
- TLR3 (toll like receptor 3)
- TLR9 (toll like receptor 9)
- TICAM2 (TIR domain containing adaptor molecule 2)
- TIRAP (TIR domain containing adaptor protein)
- IRF3 (interferon regulatory factor 3)
- IRAK4 (interleukin 1 receptor associated kinase 4)
- TLR4 (toll like receptor 4)
- TOLLIP (toll interacting protein)
- IRAK1 (interleukin 1 receptor associated kinase 1)
